Organism: Homo sapiens
Source: Harmonizome dataset PFOCR Pathway Figure Associations 2024
Set type: pathway
Association: protein-pathway associations extracted from figures in published literature
Measurement: association by literature curation

Genes (37):
- JUND (JunD proto-oncogene, AP-1 transcription factor subunit)
- PAG1 (phosphoprotein membrane anchor with glycosphingolipid microdomains 1)
- VAV1 (vav guanine nucleotide exchange factor 1)
- EGFR (epidermal growth factor receptor)
- PTPRC (protein tyrosine phosphatase receptor type C)
- RAC1 (Rac family small GTPase 1)
- JUN (Jun proto-oncogene, AP-1 transcription factor subunit)
- ITPR3 (inositol 1,4,5-trisphosphate receptor type 3)
- PIK3CD (phosphatidylinositol-4,5-bisphosphate 3-kinase catalytic subunit delta)
- PTGIS (prostaglandin I2 synthase)
- PTGS2 (prostaglandin-endoperoxide synthase 2)
- NFATC2 (nuclear factor of activated T cells 2)
- GAB1 (GRB2 associated binding protein 1)
- CD3D (CD3 delta subunit of T-cell receptor complex)
- PRKCQ (protein kinase C theta)
- PIK3CA (phosphatidylinositol-4,5-bisphosphate 3-kinase catalytic subunit alpha)
- TRPM5 (transient receptor potential cation channel subfamily M member 5)
- TEC (tec protein tyrosine kinase)
- PIK3R6 (phosphoinositide-3-kinase regulatory subunit 6)
- CD3G (CD3 gamma subunit of T-cell receptor complex)
- FOXP3 (forkhead box P3)
- ATF4 (activating transcription factor 4)
- PTGS1 (prostaglandin-endoperoxide synthase 1)
- FOS (Fos proto-oncogene, AP-1 transcription factor subunit)
- PTGDS (prostaglandin D2 synthase)
- PIK3R5 (phosphoinositide-3-kinase regulatory subunit 5)
- PPP3CA (protein phosphatase 3 catalytic subunit alpha)
- CBL (Cbl proto-oncogene)
- SEMA4D (semaphorin 4D)
- KIT (KIT proto-oncogene, receptor tyrosine kinase)
- KDM6B (lysine demethylase 6B)
- TBXAS1 (thromboxane A synthase 1)
- PIK3CG (phosphatidylinositol-4,5-bisphosphate 3-kinase catalytic subunit gamma)
- IGFBP7 (insulin like growth factor binding protein 7)
- PIK3R2 (phosphoinositide-3-kinase regulatory subunit 2)
- FOSL2 (FOS like 2, AP-1 transcription factor subunit)
- CD3E (CD3 epsilon subunit of T-cell receptor complex)

Set: PMC11050151__F3
Gene association networks that result from entering the list of eight genes—PIK3CG, PTGS2, FOS, PTPRC, VAV1, ITPR3, NFATC2, and PIK3R2—as input into the GeneMANIA software (Pathway Figure Optical Character Recognition, )
Study: PMC11050151
Link: https://pfocr.wikipathways.org/figures/PMC11050151__F3.html
